PDPK1
Homo sapiens, miEAA, miRTarBase mature

microRNAs (76):
hsa-miR-4680-5p, hsa-miR-302e, hsa-miR-3140-5p, hsa-miR-346, hsa-miR-520e-3p, hsa-miR-129-5p, hsa-miR-654-3p, hsa-miR-106a-5p, hsa-miR-421, hsa-miR-128-3p, hsa-miR-3121-5p, hsa-miR-4725-5p, hsa-miR-3919, hsa-miR-345-3p, hsa-miR-4709-5p, hsa-miR-4527, hsa-miR-744-5p, hsa-miR-4288, hsa-miR-4284, hsa-miR-2117, hsa-miR-4261, hsa-miR-383-3p, hsa-miR-125a-5p, hsa-miR-24-3p, hsa-miR-8068,
hsa-miR-93-5p, hsa-miR-520d-3p, hsa-miR-200b-3p, hsa-miR-4668-5p, hsa-miR-329-5p, hsa-miR-17-5p, hsa-miR-302d-3p, hsa-miR-302b-3p, hsa-miR-4756-3p, hsa-miR-632, hsa-miR-20b-5p, hsa-miR-4639-5p, hsa-miR-520b-3p, hsa-miR-302c-3p, hsa-miR-20a-5p, hsa-miR-4680-3p, hsa-miR-3942-3p, hsa-miR-1183, hsa-miR-520a-3p, hsa-miR-493-5p, hsa-miR-423-5p, hsa-miR-185-5p, hsa-miR-4670-5p, hsa-miR-302a-3p, hsa-miR-6835-3p,
hsa-miR-5683, hsa-miR-4477a, hsa-miR-1245b-3p, hsa-miR-526b-3p, hsa-miR-519d-3p, hsa-miR-651-3p, hsa-miR-520c-3p, hsa-miR-656-3p, hsa-miR-3978, hsa-miR-376c-3p, hsa-miR-200c-3p, hsa-miR-106b-5p, hsa-miR-6871-3p, hsa-miR-6844, hsa-miR-4422, hsa-miR-618, hsa-miR-148a-5p, hsa-miR-331-3p, hsa-miR-429, hsa-miR-5010-3p, hsa-miR-373-3p, hsa-miR-3191-5p, hsa-miR-4452, hsa-miR-6503-5p, hsa-miR-372-3p,
hsa-miR-10a-5p
